Organism: Gallus gallus
Source: Gene Ontology annotations
Aspect: biological process
Evidence codes: IBA biological aspect of ancestor; IEA electronic annotation

Genes annotated directly (1):
- MAPKAPK2 (MAPK activated protein kinase 2): involved in, IBA; IEA

Genes annotated directly: involved in, IEA (17):
ANXA1, DAB2IP, DLL4, EGR3, ERN1, FLT1, FLT4, GAS1, HSPB1, ITGB1BP1, KDR, MAPK14, NOTCH1, NR4A1, PRKD1, SEMA6A, SPRY2

Further genes annotated to more specific terms (10):
- VEGFC
- VEGFA
- NUS1 (NUS1 dehydrodolichyl diphosphate synthase subunit)
- PDGFRB (platelet derived growth factor receptor beta)
- VEGFRKDRL
- PGF (placental growth factor)
- NRP2 (neuropilin 2)
- NRP1 (neuropilin 1)
- MYO1C (myosin IC)
- PIK3CD (phosphatidylinositol-4,5-bisphosphate 3-kinase catalytic subunit delta)

GO term: cellular response to vascular endothelial growth factor stimulus
Any process that results in a change in state or activity of a cell (in terms of movement, secretion, enzyme production, gene expression, etc.) as a result of a vascular endothelial growth factor stimulus.
Identifier: GO:0035924
Synonyms: cellular response to vascular endothelial growth factor; cellular response to VEGF
Parent terms: is a cellular response to growth factor stimulus
Child terms with annotated genes: vascular endothelial growth factor signaling pathway (13)
